Organism: Mus musculus
Source: Gene Ontology annotations
Aspect: molecular function
Evidence codes: IBA biological aspect of ancestor; IEA electronic annotation; ISO sequence orthology; ISS sequence or structural similarity

Genes annotated directly (2):
- Sesn2 (sestrin 2): enables, IEA; ISO
- Srxn1: enables, IEA; ISS; IBA; ISO

GO term: sulfiredoxin activity
Catalysis of the reaction: peroxiredoxin-(S-hydroxy-S-oxocysteine) + ATP + 2 R-SH = peroxiredoxin-(S-hydroxycysteine) + ADP + phosphate + R-S-S-R.
Identifier: GO:0032542
Synonyms: peroxiredoxin-(S-hydroxy-S-oxocysteine) reductase activity; sulphiredoxin activity
Parent terms: is a antioxidant activity; is a oxidoreductase activity, acting on a sulfur group of donors
